# PMC3021862__F4

Organism: Homo sapiens
Source: Harmonizome dataset PFOCR Pathway Figure Associations 2023
Set type: pathway

Genes regulated by Survivin in ITD-Flt3+KSL cells and deregulated in LSC are mapped on functional signaling network associated with epidermal growth factor receptor signaling pathway (Pathway Figure Optical Character Recognition, )

Genes (13):
SRC, EGFR, GRB2, ETS2, CREM, FGR, CDC42, VWF, GNAQ, IL15, GNRHR, STK3, MAPK14

Study: PMC3021862
Link: https://pfocr.wikipathways.org/figures/PMC3021862__F4.html
